Organism: Homo sapiens
Source: DisGeNET, all sources
Class: Disease or Syndrome

Score below 0.1, mostly text-mined (38):
TLR4, AGER, CD14, CRP, HMGB1, MYD88, TNF, GSDMD, ALB, CFB, CALCA, CASP1, CASP8, CHKA, S1PR3, HIF1A, IL1A, IL1B, IL3, IL6, IL7, IL10, IL13, MIF, MIP,
MMP3, PLA2G2A, EIF2AK2, MOK, S100A12, TEK, IL1R2, PLA2G10, TBK1, TLR9, NLRP3, TRIM69, TICAM1

Disease: Bacterial sepsis
UMLS: C0684256
